Organism: Rattus norvegicus
Source: Gene Ontology annotations
Aspect: molecular function
Evidence codes: IDA direct assay; IEA electronic annotation; ISO sequence orthology; ISS sequence or structural similarity; TAS traceable author statement

Genes annotated directly (10):
- Slc22a6 (solute carrier family 22 member 6): enables, ISS; IEA; ISO
- Slc22a8 (solute carrier family 22 member 8): enables, ISO
- Slc25a14 (solute carrier family 25 member 14): enables, ISO
- Slc25a30 (solute carrier family 25, member 30): enables, ISS; ISO
- Slc26a1 (solute carrier family 26 member 1): enables, IDA PMID:21093948; IDA PMID:9689008; ISO
- Slc26a2 (solute carrier family 26 member 2): enables, IEA; ISO
- Slc26a6 (solute carrier family 26 member 6): enables, IEA; ISO
- Slc26a9 (solute carrier family 26 member 9): enables, IEA; ISO
- Slc4a1 (solute carrier family 4 member 1 (Diego blood group)): enables, IEA; ISS; ISO
- Slc4a5 (solute carrier family 4 member 5): enables, TAS PMID:15151908; IEA

Genes annotated directly: enables, IEA (8):
- Slc4a7 (solute carrier family 4 member 7)
- Slc4a3 (solute carrier family 4 member 3)
- Slc4a11 (solute carrier family 4 member 11)
- Slc4a8 (solute carrier family 4 member 8)
- Slc4a2 (solute carrier family 4 member 2)
- Slc4a4 (solute carrier family 4 member 4)
- Slc4a10 (solute carrier family 4 member 10)
- Slc4a9 (solute carrier family 4 member 9)

Further genes annotated to more specific terms (15):
Slc25a23 Clcn3 Slc25a24 Slc26a7 Slc25a25 Slc26a8 Slc26a4 Slc37a4 Slc37a2 Slc25a41 Slc26a3 Slc37a1 Slc26a5 Clcn7 Slc26a11

GO term: solute:inorganic anion antiporter activity
Enables the transfer of a solute or solutes from one side of a membrane to the other according to the reaction: inorganic anion(out) + solute(in) = inorganic anion (in) + solute(out).
Identifier: GO:0005452
Synonyms: inorganic anion exchanger activity
Parent terms: is a antiporter activity
Child terms with annotated genes: organophosphate:phosphate antiporter activity (7); sulfate:bicarbonate antiporter activity (2); chloride:proton antiporter activity (2); chloride:bicarbonate antiporter activity (16); sulfate:chloride antiporter activity (1)
